# miR-425-5p

Organism: Homo sapiens
Source: TargetScan Human 7.2
Method: predicted from conserved seed matches in 3' UTRs; 8mer sites are usually the strongest, then 7mer-m8 and 7mer-A1

Predicted targets whose best site is 7mer-a1 (94):
PHIP, QTMAN, CDON, RSF1, GLIS3, ATP1B1, ENSG00000273049, FBXL17, TMED8, DCUN1D1, LHX9, KMT5B, ARL5B, BCLAF1, RNF11, DUSP19, ANKHD1, LIF, PPP2CB, SMAD2, NETO1, MTCL2, SDK2, OBI1, WRNIP1,
MATR3, ATP1B3, SMAD5, FBN1, PDE3B, KAT6B, DPYSL2, ACAN, NCAM1, NRARP, SLC7A6, RUNX1T1, TMEM260, MEGF9, TGFBR2, RBM48, CREB1, XYLT1, RBM7, DNAJB6, USP1, KIF21B, ESS2, SNX12, SLC25A16,
TMEM127, RGMB, FZD4, ZFHX4, CDK8, CELF2, SMARCA5, GABRB3, BNC2, STK39, AGFG1, HNRNPA3, RANBP3, USP22, RLIM, SAMD4A, BFAR, ZC3H6, GRIN2A, PRDM8, SLIT3, ZNF831, YPEL2, CALM1, BPNT2,
RCOR1, SRSF1, PPP3CA, HOXC5, LIN7C, TET2, NEXMIF, TAOK1, B3GAT2, WDR41, TENT4B, ANO8, SLC8A1, ADK, ADCYAP1, XPO4, ZFHX3, NUP62CL, PGK1

Predicted targets whose best site is 7mer-m8 (138):
TNC, BCL2L2-PABPN1, GPATCH2L, FLJ00104, ELAVL4, FOXD3, LCOR, PTEN, GJA3, EFNB2, DDX18, ZNF423, SPATS2L, MIDEAS, AMPH, GOLGA4, EPN2, EPC1, CPEB2, LRG1, CLCN4, GRM1, SLC16A3, S1PR1, RMP64,
ZBTB34, CTNND1, PHF21A, N4BP2L1, SERP1, NT5C1B, PAK3, RPP14, NEK10, SPRY3, PAK2, CAB39, DIP2C, SRSF11, AQR, TMEM237, MR1, LRRC40, AFF4, KCNJ15, RHNO1, AHSA2P, TGFB1, UXS1, RNF222,
KPNA6, FGF9, IL1RAPL1, AGFG2, NUFIP2, ZSCAN29, HNRNPD, LOXL2, POU2F2, RAB3C, ARMCX3, SENP1, PABPN1, HDLBP, KLF3, FGF10, FOXJ3, AP3M1, UBQLN2, CAB39L, STRIP2, PTCH1, TXNL1, MAPK6, AIFM1,
RNF14, NT5C1B-RDH14, DEK, ARHGAP36, WWC3, FAM135B, RAB2B, MLLT3, HECTD1, B3GALT5, CBX6, RYR2, SNAP25, PITPNC1, ATP5MC3, TIMM10, MSL2, TOMM22, PGPEP1, CBL, DYNC1I2, HSPH1, TNFSF13B, RNF150, GNS,
FSCN1, FOXD1, ARL3, C3orf70, ITPKB, MEF2C, CSNK1G1, KCNC3, HNRNPUL2, UBE2N, NOP9, FST, GIT1, PDCD10, RALGAPA2, DUSP16, WTAP, LARP4B, SYNCRIP, BLOC1S1, CTSS, SYNPO, NOS1AP, PHF12, SERPINE1,
TANC2, BMP8A, ACTR3, ALG9, ATP8A2, VEZF1, ST6GALNAC5, DHX40, STMN1, HSPB8, CFL2, HIPK3, ZBTB43

Predicted targets whose best site is 8mer (54):
- MINDY2 (MINDY lysine 48 deubiquitinase 2)
- MAP3K5 (mitogen-activated protein kinase kinase kinase 5)
- DNAJC27 (DnaJ heat shock protein family (Hsp40) member C27)
- UBQLN1 (ubiquilin 1)
- INTS8 (integrator complex subunit 8)
- DYRK1A (dual specificity tyrosine phosphorylation regulated kinase 1A)
- RNF145 (ring finger protein 145)
- POMT2 (protein O-mannosyltransferase 2)
- ATP5PB (ATP synthase peripheral stalk-membrane subunit b)
- PSMD12 (proteasome 26S subunit, non-ATPase 12)
- THRB (thyroid hormone receptor beta)
- ARFGEF3 (ARFGEF family member 3)
- TM9SF3 (transmembrane 9 superfamily member 3)
- MIR2052HG (MIR2052 host gene)
- CADM4 (cell adhesion molecule 4)
- BCOR (BCL6 corepressor)
- IGF1 (insulin like growth factor 1)
- MEIS1 (Meis homeobox 1)
- SSX2IP (SSX family member 2 interacting protein)
- PTPRN2 (protein tyrosine phosphatase receptor type N2)
- ERP44 (endoplasmic reticulum protein 44)
- HOXD9 (homeobox D9)
- DGKI (diacylglycerol kinase iota)
- PLN (phospholamban)
- CPEB1 (cytoplasmic polyadenylation element binding protein 1)
- CLVS2 (clavesin 2)
- LPP (LIM domain containing preferred translocation partner in lipoma)
- ZNF24 (zinc finger protein 24)
- MAP2K6 (mitogen-activated protein kinase kinase 6)
- SLC6A1 (solute carrier family 6 member 1)
- RGS17 (regulator of G protein signaling 17)
- ARIH1 (ariadne RBR E3 ubiquitin protein ligase 1)
- ZNF449 (zinc finger protein 449)
- FAM133B (family with sequence similarity 133 member B)
- SCAMP1 (secretory carrier membrane protein 1)
- SIAH2 (siah E3 ubiquitin protein ligase 2)
- PPP4R3A (protein phosphatase 4 regulatory subunit 3A)
- ANK3 (ankyrin 3)
- PPM1F (protein phosphatase, Mg2+/Mn2+ dependent 1F)
- CDC5L (cell division cycle 5 like)
- STEEP1 (STING1 ER exit protein 1)
- PCMT1 (protein-L-isoaspartate (D-aspartate) O-methyltransferase)
- PEX13 (peroxisomal biogenesis factor 13)
- DENND6A (DENN domain containing 6A)
- MAML1 (mastermind like transcriptional coactivator 1)
- CREBZF (CREB/ATF bZIP transcription factor)
- ZNF148 (zinc finger protein 148)
- IFFO2 (intermediate filament family orphan 2)
- SH3RF1 (SH3 domain containing ring finger 1)
- CUL4B (cullin 4B)
- CCDC73 (coiled-coil domain containing 73)
- HIC2 (HIC ZBTB transcriptional repressor 2)
- DGKG (diacylglycerol kinase gamma)
- ZNF695 (zinc finger protein 695)
